MP_INCREASED_SUSCEPTIBILITY_TO_INJURY
Mus musculus, MSigDB 2026.2.Mm, Mammalian Phenotype Ontology

greater than the normal reaction to trauma, especially that by physical means

Exact source: MP:0005165

Members (211):
2500002B13Rik 9030622O22Rik Abcb10 Abi3bp Abra Ace2 Adamtsl3 Adm2 Adora2b Adprs Agtr2 Ahr Aifm1 Akt1s1 Alkbh7 Ank2 Apln Apod Arhgap21 Atp2a2 BC028528 Becn1 Birc5 Bub1b Cacna1a
Camk2a Camk2n1 Cand1 Capn8 Capn9 Casq2 Cav1 Ccdc51 Ccn1 Cd19 Cd1d1 Cd274 Cd2ap Cd55 Cd59a Cd74 Cd82 Cdk5rap1 Cfh Cgn Cirbil Cirpil Clic5 Clspn Cmtm3
Cnr1 Cntf Col13a1 Colgalt1 Colgalt2 Cr2 Creg1 Crp Cst3 Dact3 Dram2 Dsp Dusp14 Emd Entpd1 Erfe Erp44 F2rl1 Fah Faim2 Fam13b Fbxw5 Fgf2 Flt1 Foxa2
Gdf15 Gfap Gfer Ggnbp1 Gja5 Glrx3 Gpr18 Gpr22 Gpx1 Grm1 Grn Gsk3b Gsn Gt(ROSA)26Sor Hmox1 Hrc Hspa12a Hspa1b Hspa5 Hyou1 Il10 Il13ra2 Il27ra Inpp5f Itga1
Itgb3 Itprip Kcnk2 Kit Klf11 Klf15 Klhl20 Lactb Laptm4b Ldb3 Lims2 Litaf Lrrc25 Lta Malat1 Map3k1 Mapk1 Mapk8 Mecp2 Mgmt Mif Mir204 Mir214 Mir22 Mlip
Mrpl3 Msn Mtg1 Mustn1 Mybpc3 Mydgf Myl2 Mylk3 Myoz2 N4bp1 Ndnf Ndrg4 Neb Nebl Neil3 Nek6 Nfe2l2 Nol3 Norad Nos2 Notch3 Nox4 Nt5e Obscn Pdgfrb
Pkn1 Pla2g4a Pla2g6 Plce1 Plin5 Plp2 Plppr5 Ppargc1a Ppif Prkce Pspn Pten Ptger2 Ptgs1 Rab26 Rabep2 Raf1 Rassf1 Rdh13 Reg2 Ryr2 Sftpb Sike1 Slc22a4 Slc29a1
Slc8a3 Slu7 Socs1 Sod1 Sod3 Spp1 Sspn Stat1 Stip1 Stk38 Stub1 Synm Tbc1d25 Tcap Tcf25 Tff2 Tff3 Tgm2 Thbd Thbs4 Timm50 Timp3 Tmbim6 Tmem106a Tmem135
Tmem219 Tnf Trim47 Trpm2 Trpv1 Tsc2 Ung Uqcrc1 Vstm4 Wtip Ywhaq
